Organism: Caenorhabditis elegans
Source: WormBase development annotations

Genes expressed at this stage: WBPaper00040986 (106):
- alr-1 (Homeobox ARX homolog alr-1)
- aptf-4 (Transcription factor aptf-4)
- attf-2 (AT hook Transcription Factor family)
- attf-4 (AT hook-containing protein attf-4)
- B0310.2 (C2H2-type domain-containing protein;Putative zinc finger protein B0310.2)
- C25D7.10 (TPT domain-containing protein)
- C50F7.5 (Basic proline-rich protein)
- cdc-5L (Cell division cycle 5-like protein)
- ceh-21 (Homeobox protein ceh-21)
- ceh-27 (Homeobox domain-containing protein)
- ceh-36 (Homeobox protein ceh-36)
- ceh-41 (Homeobox domain-containing protein)
- ceh-43 (Homeobox domain-containing protein;Homeobox protein ceh-43)
- ceh-6 (Homeobox protein ceh-6)
- cep-1 (Transcription factor cep-1)
- cnd-1 (Neurogenic differentiation factor 1)
- cwn-1 (Protein Wnt-1)
- dhhc-10 (Palmitoyltransferase)
- die-1 (C2H2-type domain-containing protein)
- dpl-1 (Transcription factor dpl-1)
- dpy-31 (Zinc metalloproteinase dpy-31)
- dsl-1 (Delta-like protein dsl-1)
- eef-1A.1 (Elongation factor 1-alpha)
- egl-27 (Egg-laying defective protein 27;GATA-type domain-containing protein)
- egl-5 (Homeobox protein egl-5)
- elt-1 (GATA-type domain-containing protein;Transcription factor elt-1)
- elt-2 (Transcription factor elt-2)
- elt-6 (Transcription factor elt-6)
- end-1 (GATA-type domain-containing protein)
- eor-1 (C2H2-type domain-containing protein;Zinc finger protein)
- F16B12.6 (DUF7747 domain-containing protein)
- F21D5.9 (C2H2-type domain-containing protein)
- fkh-4 (Forkhead box protein fkh-4)
- gadr-1 (pseudo)
- glp-1 (glp-1/Notch intracellular domain)
- his-72 (Histone H3.3 type 2)
- hlh-1 (Myoblast determination protein 1 homolog)
- hlh-16 (BHLH domain-containing protein)
- hlh-26 (Helix-loop-helix protein 26)
- hlh-3 (Helix-loop-helix protein 3)
- hmg-1.2 (High mobility group protein 1.2)
- hmg-11 (HMG)
- hnd-1 (Hand transcription factor 1)
- hsp-3 (Heat shock 70 kDa protein C)
- irx-1 (Putative iroquois-class homeodomain protein irx-1)
- isw-1 (Chromatin-remodeling complex ATPase chain isw-1)
- lin-1 (ETS domain-containing protein)
- lin-11 (Protein lin-11)
- lin-13 (Zinc finger protein lin-13)
- lin-26 (Transcription factor lin-26)
- lin-32 (Protein lin-32)
- lin-39 (Homeobox protein lin-39)
- lir-2 (C2H2-type domain-containing protein)
- lsy-27 (Zinc finger protein lsy-27)
- mab-5 (Homeobox protein mab-5)
- madf-10 (MADF domain-containing protein)
- mel-28 (Protein mel-28)
- mep-1 (MOG interacting and ectopic P-granules protein 1)
- mir-57 (ncRNA)
- mml-1 (BHLH domain-containing protein;Protein WBSCR14 homolog)
- moe-3 (CCCH-type zinc finger protein moe-3)
- myrf-2 (Myelin regulatory factor homolog 2, N-terminal)
- nfyb-1 (Nuclear transcription factor Y subunit nfyb-1)
- nhr-171 (Nuclear receptor domain-containing protein)
- nhr-2 (Nuclear hormone receptor family member nhr-2)
- nhr-23 (Nuclear hormone receptor family member nhr-23)
- nhr-25 (Nuclear hormone receptor family member nhr-25)
- nhr-49 (NR LBD domain-containing protein;Nuclear hormone receptor family member nhr-49)
- nhr-57 (Nuclear hormone receptor family member nhr-57)
- nhr-68 (NR LBD domain-containing protein;Nuclear hormone receptor family member nhr-68)
- nhr-69 (Nuclear hormone receptor family member nhr-69)
- nhr-79 (Nuclear hormone receptor family member nhr-79;Nuclear receptor domain-containing protein)
- nob-1 (Homeobox protein nob-1)
- pal-1 (Homeobox protein pal-1)
- pax-3 (Paired box protein 3 homolog)
- pbrm-1 (Bromo domain-containing protein;HMG box domain-containing protein)
- pes-1 (Forkhead box protein pes-1)
- pgp-2 (ABC-type xenobiotic transporter)
- pgp-3 (Multidrug resistance protein pgp-3)
- pha-4 (Defective pharyngeal development protein 4)
- pros-1 (Homeobox protein prospero homolog 1)
- R144.3 (C2H2-type domain-containing protein)
- rbm-26 (C3H1-type domain-containing protein;RRM domain-containing protein)
- ref-1 (Regulator of fusion ref-1)
- ref-2 (Zinc finger transcription factor ref-2)
- saeg-2 (Suppressor of activated egl-4 protein 2)
- sdc-2 (Sex determination and dosage compensation protein sdc-2)
- sdz-28 (BTB domain-containing protein)
- sdz-38 (C2H2-type domain-containing protein)
- sea-1 (T-box transcription factor 18)
- skr-8 (Skp1-related protein)
- sma-9 (Transcription factor sma-9)
- sup-37 (C2H2-type domain-containing protein)
- swsn-7 (ARID domain-containing protein;SWI/SNF chromatin remodeling complex subunit swsn-7)
- T22C8.3 (C2H2-type domain-containing protein)
- tbx-11 (Putative T-box protein 11)
- tbx-35 (T-box transcription factor tbx-35)
- tbx-38 (T-box protein 38)
- tbx-8 (T-box transcription factor tbx-8)
- tbx-9 (T-box transcription factor tbx-9)
- tlp-1 (Zinc finger protein tlp-1)
- tps-2 (Alpha,alpha-trehalose-phosphate synthase;Trehalose-6-phosphate phosphatase C-terminal domain-containing protein)
- unc-130 (Forkhead box protein unc-130)
- vab-7 (Homeobox protein vab-7)
- zip-9 (BZIP domain-containing protein)
- ZK185.1 (C2H2-type domain-containing protein;Coiled-coil domain-containing protein 52)

Life stage: 179 min post first-cleavage Ce
The time period encompassing the 179th minute post first cleavage at 20 Centigrade with respect to Sulston's lineage tree.
Identifier: WBls:0000290
Parent terms: is a occurrent; is a C. elegans life stage occurring during gastrulation; part of gastrulating embryo Ce
